Organism: Saccharomyces cerevisiae S288C
Source: Gene Ontology annotations
Aspect: biological process
Evidence codes: IMP mutant phenotype

Genes annotated directly (2):
- HSL1 (protein kinase HSL1): involved in, IMP (has input HSL7) PMID:27053666
- ELM1 (serine/threonine protein kinase ELM1): involved in, IMP (has input HSL7) PMID:27053666

GO term: protein localization to septin ring
A process in which a protein is transported to, or maintained in, a location within a septin ring.
Identifier: GO:1902935
Synonyms: protein localisation in septin ring; protein localisation to septin ring; protein localization in septin ring
Parent terms: is a protein localization to cytoskeleton; is a protein localization to cell cortex
